ATP2A3
Homo sapiens, Enrichr library BioPlex 2017

Set type: proteins that physically interact with the named protein or belong to its complex
Resource: http://bioplex.hms.harvard.edu/

Genes (39):
ASIC4, BCL2L11, BTN2A1, BTNL3, CGRRF1, CNGA3, CST7, ENTPD4, EVA1C, FNDC5, GABRA6, GNAI3, HTR3E, IL17RB, IL17RC, IL1R1, KCNA5, KCNS3, LRRC8B, LRRCC1, LRRTM1, MCOLN3, PCDHA12, PCDHA3, PCDHB11,
PCDHB16, PCDHB5, PCDHGA5, PCDHGB4, PIGO, PMEL, SLC4A8, SPINT2, SRPRB, SYT12, TMED6, TREML2, TSPAN17, VSIG1
